Organism: Mus musculus
Source: Gene Ontology annotations
Aspect: molecular function
Evidence codes: IDA direct assay; IEA electronic annotation; IMP mutant phenotype

Genes annotated directly (2):
- Sirt1 (sirtuin 1): enables, IMP PMID:30026585; IEA
- Sirt7 (sirtuin 7): enables, IDA PMID:30026585; IEA

GO term: NAD-dependent protein-lysine depropionylase activity
Catalysis of the reaction:H2O + N(6)-propanoyl-L-lysyl-[protein] + NAD+ = 3''-O-propanoyl-ADP-D-ribose + L-lysyl-[protein] + nicotinamide.
Identifier: GO:0106231
Parent terms: is a NAD-dependent protein lysine deacylase activity
